Organism: Homo sapiens
Source: Enrichr library CCLE Proteomics 2020
Set type: proteins with high abundance in a cell line or tissue by mass spectrometry
Resource: https://portals.broadinstitute.org/ccle

Genes (375):
A2ML1 ABHD3 ABI1 ACKR3 ADAT1 ADH7 AGMO AHNAK2 AKAP1 ALAS1 ALDH3A1 ALPK3 ANKRD11 ANKRD13B ANKRD26 ANO1 APOA1 AQP3 ARB2A ARHGAP11A ARHGEF4 ASB7 ASF1B ATAD2 ATAD3A
ATF7 ATG4D ATP1B3 ATP23 ATP5PF ATXN7L3 BACH1 BCAM BCL11B BCL2L12 BCL2L13 BCL7B BET1L BICD2 BICDL1 BICDL2 BICRAL BNC1 BRD2 BRK1 BRMS1 BRWD3 CACHD1 CADPS2 CALML3
CCND1 CD58 CDC45 CDCA2 CDK7 CELSR3 CENPO CEP128 CEP152 CEP85L CEP95 CERS4 CETN3 CHCHD4 CHP1 CIRSR CLCA2 CLIP4 CLTB CNTN1 CNTNAP3B COA6 COBLL1 COL17A1 CORO1C
COX16 CPN1 CRAMP1 CREBRF CROT CRYBG3 CSNK1A1 CTSB CTSH CYP1A1 CYP2S1 CYP4F11 DBP DEAF1 DGKB DGLUCY DIRAS2 DKK3 DLL1 DLX3 DNAAF10 DNAJB4 DONSON DPY19L4 DSC2
DSG3 DTX3L DUOX1 DUSP22 EFNB1 EGR1 ELAVL2 ELF4 ELMO3 ENDOG ENTPD3 EPB41L5 EPHB3 ESCO2 ESPN EVPL EXOSC7 EXPH5 FADD FAM110A FANCD2 FASTKD2 FAT2 FBXO38 FBXW4
FEM1B FER1L5 FGFBP1 FGFR1OP2 FOXM1 FPGS FRRS1 FST FYB1 FYRD1 GBP4 GBP6 GFER GJB3 GLUD1 GM2A GNA15 GNB2 GOLGA2 GPBP1 GPS2 GRIP1 GRTP1 GSDMD GSTM1
GSTM4 GTF2H5 HAUS5 HCAR2 HIVEP3 HMG20A HMGXB3 HOMER1 HOXD11 HSF1 HSPA1A HSPA6 IGF2BP2 IGFBP6 IGHMBP2 IL1RN INHBA IQCE ITGA6 ITIH5 ITM2A JADE2 JAG2 JAGN1 JARID2
KDF1 KLF10 KLF13 KLF5 KLHL21 KLK10 KLK8 KRT3 LAMC2 LETMD1 LMNA LRP2 LRP4 LRRC45 LUZP1 LY6K MAFG MAGEA1 MAP3K10 MAP3K6 MARCHF7 MBLAC2 MECOM MECR MED12L
MEGF9 MFF MFN2 MGST2 MIS18A MIS18BP1 MIX23 MKI67 MKRN2 MMRN1 MNAT1 MOSPD3 MPHOSPH6 MRPS14 MTF1 MTFP1 MUC20 MYBL2 MYC MYO3A NAALAD2 NBL1 NCOA3 NENF NFE2L1
NFE2L2 NGFR NKX2-2 NKX3-1 NMNAT3 NOS1 NOTCH1 NOTCH3 NPR3 NR0B1 NR2C2 NRAS NRG1 NSUN3 NUCLEOLIN NUP37 OGFOD3 OIP5 OLFML2A OTOA OXNAD1 PACSIN3 PAK6 PAX1 PAX9
PCK2 PCM1 PCSK2 PHRF1 PKMYT1 PLCD1 PLEKHM3 PLEKHN1 PLSCR4 PML POLR2C POM121 PPFIA1 PPFIA2 PPIF PPP1R16A PPP6R2 PRDM16 PRR15L PSG3 PTK7 PTPN13 QSER1 RAB40C RAD18
RAP2B RBSN RERE RFWD3 RGMB RGS19 RHBDL2 RHOD RIPK4 RLIM RNF111 RPP25L RREB1 RSRC1 S100A10 SACK1H SCAP SCARA3 SCUBE2 SECTM1 SEMA5A SEMA6D SENP5 SERPINB13 SFN
SGO2 SHROOM4 SIAH1 SIRT5 SLC20A2 SLC25A18 SLC35D1 SLC3A2 SLC44A4 SLC7A11 SLC7A8 SLCO3A1 SLMAP SLU7 SON SOWAHB SOX13 SOX15 SP3 SPANXA1 SPANXC SPON2 SPRR1B SPTB STARD13
STON2 STRN SYTL1 TACO1 TACSTD2 TADA2B TAMM41 TICRR TIMM9 TJP1 TLE2 TLK1 TLR2 TLR3 TMCC3 TMEM132A TMEM54 TMOD1 TMOD3 TNXB TP63 TP73 TRAF7 TRAPPC1 TRERF1
TREX1 TRIM16 UNC5B USP31 USP9Y VDAC2 VOPP1 VPS16 VSIG10L VSIR VSNL1 WASF2 ZBTB43 ZCCHC10 ZFC3H1 ZNF205 ZNF385A ZNF532 ZNF561 ZNF562 ZNF655 ZNF768 ZNF813 ZNF821 ZSCAN29

Gene set: TE11 OESOPHAGUS TenPx21
